# PD232812

Organism: Homo sapiens
Source: Probes & Drugs

Targets (7):
- FTL (ferritin light chain): biochemical pActivity 4.4
- HTT (huntingtin): biochemical pActivity 4.95
- MAPK1 (mitogen-activated protein kinase 1): biochemical pActivity 4.8
- MAPT (microtubule associated protein tau): biochemical pActivity 4.55
- NCOA3 (nuclear receptor coactivator 3): cellular pActivity 5.15
- PTK2B (protein tyrosine kinase 2 beta): biochemical pActivity 5.46
- TSHR (thyroid stimulating hormone receptor): biochemical pActivity 4.7
